Gene list: H4K20me1_A549_hg19_1
Species: Homo sapiens
Database: Harmonizome dataset ENCODE Histone Modification Site Profiles
Set type: histone modification site profile
Association: gene-histone modification site profile associations by modification of histone near gene in cell line
Measurement: histone DNA-binding by ChIP-seq

Genes (2343):
A4GALT AANAT AARS1 AARSD1 ABAT ABCA7 ABCB10 ABCC13 ABCD3 ABHD12 ABHD15 ABHD17A ABHD17B ABL2 ACAN ACBD4 ACHE ACOT7 ACOT9 ACOXL ACSL4 ACTG2 ACTL10 ADAM19 ADAMTS15
ADAMTS18 ADAMTS2 ADAMTS8 ADAMTSL3 ADARB2-AS1 ADCK2 ADCK5 ADCY5 ADCY9 ADGRV1 ADHFE1 ADIG ADIPOR2 ADK ADM ADRA1A ADSS2 AFTPH AGBL1 AGTR1 AHCTF1 AIF1L AIFM2 AJUBA AKAP6
AKR1C1 AKT3 AKTIP ALCAM ALDH6A1 ALDH9A1 ALDOA ALDOC ALKAL1 ALOX15 ALOX5 ALOXE3 ALPL AMER2 AMN AMOTL1 AMZ1 ANG ANKMY2 ANKRD13B ANKRD13C ANKRD13C-DT ANKRD13D ANKRD16 ANKRD18A
ANKRD19P ANKRD28 ANKRD34B ANKRD36BP1 ANKRD63 ANKRD9 ANLN ANO1 ANO2 ANO9 ANOS1 ANXA4 ANXA6 AOC2 AP1S3 AP2S1 AP3B2 AP3M1 AP3S1 AP4M1 AP5M1 AP5Z1 APBA1 APCDD1 APEH
APEX1 APLP2 APPL1 AQP11 AQP9 ARF6 ARFGEF3 ARG2 ARGFXP2 ARHGAP22 ARHGAP30 ARHGAP45 ARID5A ARIH2 ARIH2OS ARK2N ARL4A ARL4D ARL6IP1 ARL9 ARMC10 ARMC5 ARMCX3 ARMH4 ARPC4
ARPC4-TTLL3 ARRB2 ARSA ART5 ASCL1 ASH1L ASL ASPRV1 ATG12 ATG2B ATOSA ATP11C ATP1B2 ATP2A3 ATP2C2 ATP5PB ATP6V0A1 ATP6V1C2 ATP8A2 ATP8B3 ATRN ATRX ATXN7L3 AUP1 AURKAP1
AURKB AXIN1 B3GALT4 B4GALNT4 B4GALT2 BAALC BAALC-AS2 BACH1 BACH2 BAMBI BANF1 BARX2 BBC3 BCAR3 BCL2L13 BCL3 BCL7A BCL7B BDNF BDP1 BFAR BHLHE22 BHLHE40 BHLHE41 BICC1
BICD1 BICDL2 BLM BMERB1 BMP2 BMP3 BMP4 BMP7 BMP8B BNIPL BRINP3 BSN BSN-DT BSND BSPRY BSX BTD BTG2 BZW2 C10orf95 C11orf21 C11orf68 C11orf96 C15orf62 C18orf32
C19orf12 C1orf122 C1orf174 C1orf52 C1orf94 C1QL1 C22orf39 C2CD2L C2orf76 C3orf18 C3orf70 C3orf80 C4orf46 C5orf22 C6orf118 C9orf152 C9orf78 C9orf85 CA7 CAAP1 CABP1 CACNA1C CACNG4 CADM2 CADM4
CADPS2 CALB2 CALML5 CALR CAMK1D CAMK2A CAMK2N1 CAMK4 CAMKV CAMSAP3 CANT1 CARD10 CARTPT CASK CASKIN2 CBFB CBX2 CBX5 CBX8 CCDC107 CCDC127 CCDC17 CCDC177 CCDC184 CCDC71L
CCDC93 CCL1 CCN1 CCN2 CCNT1 CCNYL1 CCR6 CCSAP CCT2 CCT6A2P CD164L2 CD1D CD24 CD247 CD2BP2 CD34 CD58 CD72 CD79B CDAN1 CDC14B CDC20B CDC27 CDC34 CDC42BPB
CDC73 CDCA2 CDH11 CDH23 CDK17 CDK19 CDK5R2 CDKL5 CDKN1B CDKN1C CDKN2D CDR2L CDS1 CDV3 CECR2 CECR3 CELF3 CENPI CENPV CEP131 CEP170 CERS1 CFAP126 CFAP251 CFAP44
CFAP58 CHAD CHAMP1 CHCHD2 CHD1 CHEK2P2 CHGB CHLSN CHMP2A CHPF CHRNA7 CHRND CHST1 CHST13 CIRBP CIRBP-AS1 CISH CITED1 CITED2 CITED4 CKS1B CLASP2 CLCNKA CLDN11 CLDN5
CLEC11A CLEC4F CLK2 CLK4 CLPTM1 CLSTN2 CLTCL1 CMPK2 CMTM8 CMYA5 CNFN CNKSR2 CNNM1 CNNM2 CNOT1 CNOT3 CNOT7 CNP CNPY4 CNR1 CNRIP1 CNST CNTROB COBL COBLL1
COG3 COG7 COL12A1 COL15A1 COL20A1 COL26A1 COLEC12 COMMD8 COPRS COQ2 CORO1A COX5A COX6A1 COX6B2 CPEB4 CPED1 CPLX2 CPNE5 CPSF1 CPSF7 CPT1B CR1 CRABP1 CRACR2B CRAMP1
CREB3 CREB3L1 CREG1 CRIPT CRLF1 CRLF2 CRNN CRTAP CRX CRYBB2 CSF2RA CSMD2 CSNK1G2-AS1 CSNK2A3 CSPG5 CST9 CTDSPL CTHRC1 CTNND2 CTNS CTRB2 CTSB CTSE CTTNBP2 CX3CR1
CXCL16 CXCR4 CXXC5 CYB561D2 CYB5R4 CYCS CYFIP1 CYP1B1 CYP46A1 CYS1 CYTH1 CYTH3 CYTH4 CYTL1 DAB2IP DACH1 DACT1 DACT3 DAGLB DAPK3 DBI DBIL5P DBX1 DCAF13 DCAF15
DCAF7 DCAKD DCLK3 DCTN6 DCTPP1 DCUN1D1 DDAH2 DDB2 DDIT3 DDIT4 DDRGK1 DDX24 DDX46 DDX51 DEFB136 DENND10 DENND10P1 DENND4B DENND5A DENND6B DESI1 DGCR5 DGKE DGKI DHPS
DHRS13 DICER1 DIPK1C DISC1 DISP2 DKC1 DLEU2 DLGAP2 DLGAP4 DLK2 DLL1 DLL4 DLST DMBT1 DMKN DMPK DMWD DNAAF1 DNAAF2 DNAAF3 DNAAF9 DNAH11 DNAI1 DNAJB12 DNAJB9
DNAJC3 DNAJC4 DNAJC5 DND1 DNER DNHD1 DNM2 DNM3 DNMT3B DNPEP DOC2B DOC2GP DOCK3 DOCK5 DOK6 DPF2 DPM1 DPP3 DPYSL2 DPYSL5 DRAP1 DRAXIN DRC5 DROSHA DSE
DUOX2 DUOXA2 DUS3L DUSP12 DUSP23 DUSP7 DVL2 DYNC1I1 DYSF EBF4 EBPL ECE1 ECM1 ECT2 EDA EDN1 EEF1B2 EFCAB14 EFCC1 EFEMP2 EFNA4 EGLN3 EHD4 EIF1AD EIF2AK1
EIF4EBP2 ELAVL3 ELL3 ELOA EMC6 EME1 EMILIN2 EML2 EML5 EML6 ENG ENTREP1 ENTREP2 EOMES EPB41L5 EPHA3 EPHA4 EPHA5 EPHA6 EPHA7 EPHA8 EPHB1 EPN3 EPO EPS8L1
EPX ERCC1 ERCC6L ERMP1 ERP44 ERVK13-1 ESAM ESPNL ESRP1 ESX1 ESYT2 ETFDH ETHE1 EVX1 EXOC5 EXOG EXOSC6 F11R F13A1 F5 FABP1 FABP3 FADS6 FAHD1 FAM161B
FAM181B FAM199X FAM201A FAM219A FAM24A FAM43A FARP2 FAS FASTKD5 FAT2 FAT4 FBH1 FBLL1 FBRS FBXL13 FBXL14 FBXO22 FBXO31 FBXO42 FBXO46 FBXO9 FCRLB FERMT3 FGD2 FGD6
FGF11 FGF17 FGF19 FGF4 FGF5 FGFR1OP2 FHOD1 FIZ1 FJX1 FKBP11 FLJ33534 FLT1 FLT3 FLT3LG FLVCR2 FN3KRP FNDC11 FNDC4 FNDC5 FOLR1 FOS FOSB FOSL2 FOXD1 FOXD2
FOXI2 FOXI3 FOXJ2 FOXN1 FOXN3 FOXP2 FOXQ1 FOXS1 FRAS1 FRAT1 FRAT2 FREM3 FRG1 FRMPD1 FSD2 FST FSTL3 FTSJ1 FXR2 FZD1 FZD4 FZD5 FZD7 FZD8 G0S2
G6PD GAB1 GAB2 GAB3 GABARAPL2 GABRG3 GABRP GADD45A GADD45B GADL1 GAL GAL3ST4 GALNT13 GAPVD1 GARIN1A GART GAS2L1 GBA2 GCAT GCC1 GCOM1 GDAP1L1 GDF1 GDF15 GDF6
GEMIN4 GET4 GFER GFRA2 GFRA4 GGTA1P GID4 GIGYF2 GIMAP8 GINM1 GJA3 GJB2 GLB1 GLCCI1 GLI3 GLIPR2 GLIS3 GLP1R GLRX GLUL GLYR1 GNAS GNAT1 GNG8 GNMT
GNRHR2 GOLGA8B GOLGB1 GP1BB GPAT3 GPC2 GPN2 GPR101 GPR135 GPR137C GPR148 GPR149 GPR157 GPR158 GPR173 GPR179 GPR4 GPR50 GPR85 GPRASP1 GPT2 GPX2 GRB2 GREM1 GREM2
GRIA1 GRIA2 GRID1 GRID2 GRIK2 GRIN3A GRM8 GRN GRSF1 GRTP1 GRWD1 GSC GSG1L GSN GTF2B GTF2F2 GUCY1A1 GYS1 GZMB H1-2 H1-4 H2AC11 H2AC17 H2AC19 H2AC20
H2AC21 H2AC4 H2AC6 H2AJ H2BC11 H2BC17 H2BC20P H2BC21 H2BC5 H3C10 H3C12 H3C2 H4C16 H4C9 HACL1 HADHA HADHB HAL HAPLN1 HASPIN HBEGF HBQ1 HCFC1R1 HCN2 HDAC10
HDAC9 HDHD5 HEATR5A HECA HECTD1 HECW1 HELZ2 HES1 HES7 HEXB HEY1 HHIP HIC1 HID1 HIF3A HIGD1A HILPDA HIRA HLA-DPB2 HLA-E HMGB2 HMGB3 HMGN2 HNRNPA1 HNRNPA1P10
HOMER1 HOMER2 HOXA13 HOXA2 HOXB5 HPCAL4 HPD HPSE2 HRC HRH4 HRK HS3ST3B1 HS3ST6 HS6ST3 HSBP1L1 HSDL1 HSDL2 HSF4 HSP90AA1 HSPA12B HSPA1L HTR5A HTR6 HTRA2 HUNK
HVCN1 ICAM5 ID1 ID2 ID3 ID4 IDH3A IDI1 IER3 IER5L IFFO1 IFI27L1 IFI27L2 IFI35 IFNGR1 IFT140 IFT74 IGFBP1 IGFBP2 IGLL5 IGLON5 IGSF3 IK IL10 IL11
IL12A IL17REL IL1RAPL2 IL21R IL3RA IL4 IL6 IL6R ILDR2 INAFM1 ING2 ING5 INKA1 INPP5A INPP5F INPP5K INSIG1 INSM1 INSM2 INSRR INTS13 INVS IP6K3 IQCJ IQCJ-SCHIP1
IQCN IQGAP2 IRF2BP1 IRF4 IRF6 IRS4 ISL1 ISLR2 ITIH3 ITIH5 ITPRID2 ITPRIPL2 ITSN2 JAM2 JCAD JMJD6 JPT1 JPT2 JUN JUNB KANK2 KANSL2 KAT14 KAT2B KAT5
KAT8 KCNA7 KCNAB2 KCNAB3 KCNB1 KCNH4 KCNH8 KCNJ13 KCNJ4 KCNK4 KCNK7 KCNMA1 KCNMB4 KCNN1 KCNRG KCTD12 KCTD13 KCTD20 KCTD6 KIAA0513 KIAA1217 KIAA1958 KIAA2013 KIDINS220 KIF1A
KIF1B KIF26A KIF26B KIF3A KIF5C KLF10 KLF4 KLHL11 KLK10 KLK3 KLK4 KLK8 KREMEN1 KREMEN2 KRI1 KRT36 KRT8 KRT8P41 KRTAP5-10 KRTCAP3 KTI12 KY LAD1 LAMTOR2 LAPTM4B
LARGE1 LARP1 LARP1B LCAT LCE1B LCE4A LCE6A LCP1 LDLR LDOC1 LEFTY1 LGI2 LHB LHFPL4 LHFPL7 LIF LILRA4 LILRB5 LIN52 LINC00159 LINC00229 LINC00261 LINC00311 LINC00472 LINC00515
LINC00685 LINC02210 LINC02693 LINC02716 LIPE LIPG LLGL2 LMBR1 LMNB2 LOC100126784 LOC100128531 LOC100129316 LOC100129534 LOC100129550 LOC100130705 LOC100133461 LOC100288123 LOC100505666 LOC100505716 LOC100505918 LOC100506548 LOC100507577 LOC155060 LOC283731 LOC286059
LOC286437 LOC389247 LOC400685 LOC401463 LOC440461 LOC440700 LOC493754 LOC646471 LOC653160 LOC727710 LORICRIN LOX LOXL1 LOXL2 LOXL3 LPL LRATD2 LRBA LRFN4 LRFN5 LRIG2 LRIT2 LRP2 LRP4 LRRC14
LRRC26 LRRC3 LRRC30 LRRC45 LRRC47 LRRC75A LRRN4 LRRN4CL LSG1 LUZP1 LYPLA2 LYSMD2 LZTS3 M6PR MAB21L4 MACF1 MAD2L2 MAGI3 MAGT1 MAMLD1 MAN1A1 MAN1A2 MAN1C1 MAN2C1 MANBA
MANEAL MAP1LC3B MAP1S MAP3K21 MAP3K3 MAP6 MAPK1IP1L MAPK4 MAPK8 MAPK9 MAPKAPK3 MARK1 MARK3 MARVELD2 MAST2 MATCAP2 MAVS MB21D2 MBNL3 MBOAT7 MCIDAS MCM2 MCM3AP MCM7 MCM9
MCTP1 MDP1 MECOM MED11 MEG8 MEGF9 METRNL METTL23 MEX3D MFSD2A MGAT4A MGC12916 MICALL1 MIER2 MINPP1 MIR103A1 MIR103B1 MIR105-2 MIR1185-1 MIR1185-2 MIR1193 MIR1228 MIR1247 MIR1248 MIR1253
MIR1277 MIR1278 MIR1279 MIR1282 MIR1304 MIR140 MIR150 MIR153-2 MIR1539 MIR155HG MIR186 MIR1909 MIR1913 MIR194-1 MIR196A1 MIR206 MIR210 MIR210HG MIR215 MIR22 MIR23A MIR23AHG MIR24-2 MIR26B MIR27A
MIR300 MIR301A MIR30C1 MIR3130-1 MIR3130-2 MIR3160-1 MIR3160-2 MIR3173 MIR3187 MIR3189 MIR3193 MIR320C1 MIR324 MIR329-1 MIR329-2 MIR335 MIR337 MIR340 MIR34A MIR3605 MIR3615 MIR3648-1 MIR3655 MIR3656 MIR3663
MIR3665 MIR3678 MIR3687-1 MIR376A1 MIR3907 MIR3913-1 MIR3913-2 MIR3940 MIR3945 MIR424 MIR4257 MIR4277 MIR4298 MIR4316 MIR4426 MIR4429 MIR4434 MIR4442 MIR4461 MIR449C MIR4521 MIR4534 MIR454 MIR4638 MIR4649
MIR4657 MIR4658 MIR4667 MIR4672 MIR4683 MIR4684 MIR4686 MIR4687 MIR4694 MIR4706 MIR4743 MIR4745 MIR4746 MIR4758 MIR4763 MIR4787 MIR494 MIR503 MIR548AD MIR548C MIR548Z MIR551A MIR554 MIR570 MIR624
MIR626 MIR634 MIR638 MIR646HG MIR648 MIR663A MIR663B MIR664A MIR665 MIR942 MIRLET7A1 MIRLET7B MIRLET7F1 MIRLET7G MITF MIXL1 MKRN1 MKX MLANA MLF2 MLLT10P1 MMD2 MMP16 MOB3B MOCS3
MORN5 MPP1 MPP2 MPPED1 MPPED2 MPST MRGPRD MRGPRF MRGPRX4 MRPL27 MRPL28 MRPS6 MSANTD3-TMEFF1 MSH2 MSL1 MSMP MSRB1 MSX1 MT1X MT2A MTCL1 MTFR1 MUSTN1 MUTYH MXRA7
MYBPC2 MYCNOS MYH14 MYL12B MYL7 MYO1C MYO1D MYO7A MYPOP MYRIP MYZAP MZF1 NAALAD2 NAGLU NAIF1 NASP NAT14 NAV2 NAV2-AS4 NCOR1 NCR3LG1 NDEL1 NDNF NDST2 NDUFA2
NDUFA7 NDUFA8 NDUFB2 NDUFB4 NDUFS1 NEBL NECAB1 NECTIN3 NEFH NEFL NEIL2 NEU1 NEU4 NEURL1B NEURL3 NEUROD1 NEUROG1 NEUROG2 NEUROG3 NEXMIF NFAM1 NFIL3 NFKBIE NFYA NGFR
NHERF1 NHS NHSL2 NIBAN1 NIFK NIM1K NINJ1 NKAIN1 NKAIN2 NKIRAS1 NKX1-2 NKX2-2 NKX2-3 NKX2-4 NKX3-1 NKX6-2 NMNAT2 NMT1 NMUR1 NNAT NOA1 NOC4L NOG NOS1 NOTUM
NOVA2 NOXO1 NPBWR1 NPFF NPFFR1 NPHP4 NPL NPLOC4 NPPC NPRL2 NPTXR NR0B1 NR2E3 NR4A2 NRBP1 NRG1 NRG2 NRGN NRIP3 NRP2 NSMCE4A NT5C NTAN1 NTF4 NTN1
NTN4 NTSR1 NUAK1 NUBP2 NUDC NUDT17 NUDT22 NUP155 NXN NXPE1 NXPH1 NXT1 OARD1 OAT OC90 ODAD1 ODC1 ODF2 OGFRL1 OGG1 OLFM2 OMG OMP OPRK1 OR13H1
OR2T1 OR4M2 OR4Q3 OR51E1 OSBPL3 OSER1 OSGEP OSR1 OTOP1 OTOP2 OTOS OTP OTUD1 OXA1L OXR1 P2RY1 P4HA2 P4HB PABPC1L PACC1 PACS1 PAFAH1B2 PALM2AKAP2 PANX2 PAOX
PAPPA2 PARM1 PARVG PAX4 PAX6-AS1 PBX3 PCBP1 PCBP4 PCDH10 PCDH17 PCDH7 PCDHAC1 PCDHAC2 PCDHGC5 PCK2 PCOLCE PCP4 PCSK1N PCSK2 PCYOX1 PDCD6IP PDE12 PDE1B PDE4A PDE5A
PDGFRA PDGFRB PDHA1 PDLIM3 PDPK1 PDRG1 PDXDC1 PEDS1 PEDS1-UBE2V1 PER1 PEX11B PEX13 PGAM2 PGCKA1 PGGHG PGP PHAX PHF12 PHF20 PHLDA2 PHLDA3 PHLDB3 PHOSPHO1 PHYHIPL PI4K2A
PIEZO2 PIGF PIGP PIGS PIGY PIK3AP1 PIK3C2B PIK3CD PIK3R1 PIK3R2 PIN1 PIP4K2C PIP4P1 PIP5K1A PIP5K1B PISD PJVK PLA2G15 PLAG1 PLAU PLCD3 PLCG2 PLCH1 PLCL1 PLCL2
PLD2 PLEKHG1 PLEKHG4 PLEKHG5 PLEKHO1 PLK3 PLPPR1 PLXNB2 PLXNB3 PLXNC1 PMS2P3 PNMA2 PNPLA3 PNRC2 PODNL1 POLB POLD1 POLR1A POLR1D POLR2E POLR3H POLR3K POU3F3 POU4F3 POU5F1P4
PPA2 PPARD PPFIA4 PPL PPM1D PPM1G PPM1K PPM1L PPP1R14C PPP1R16B PPP1R26 PPP1R3F PPP2CB PPP4R4 PPTC7 PPY PPY2P PRELP PRG3 PRKAA1 PRKAG2 PRKAR1A PRKAR2B PRKCB PRKCZ
PRKD1 PRKD2 PRKRA PRKX PRLR PRMT7 PRND PROK2 PRPF3 PRPF31 PRPF39 PRPF6 PRR16 PRRT3 PRSS35 PRSS56 PRUNE2 PSMA7 PSMB1 PSMB3 PSMB6 PSMC3IP PSMC4 PSMD5 PSMD9
PSME3 PSMG3 PTCD3 PTCH1 PTCHD1 PTGER1 PTGER2 PTGER4 PTGS1 PTK7 PTOV1 PTPN11 PTPN23 PTPN5 PTPRA PTPRH PTPRN2 PTPRS PTPRT PTPRZ1 PURA PUS10 PVALB PVALEF PXT1
QDPR QPCTL RAB11A RAB11B RAB11FIP1 RAB11FIP3 RAB11FIP4 RAB20 RAB21 RAB25 RAB33B RAB37 RAB3GAP1 RAB40B RAB43 RAB5IF RAB6A RABEP1 RABEP2 RAD17 RAD54B RAET1G RALGPS1 RAMP1 RAMP3
RANBP17 RANGRF RAP1GAP2 RAPH1 RASSF10 RASSF3 RASSF5 RAVER1 RBBP5 RBM27 RBM8A RBMX RBPMS2 RDH10 RDH13 RECQL4 REEP1 RELB RELN RERG RET RETREG1 REXO1 RFPL2 RFX1
RFX4 RGL2 RGP1 RGS10 RGS2 RGS4 RGS6 RGS7BP RGS8 RHBDL3 RHBG RIMS4 RIOK3 RIOX1 RIPK1 RIPOR2 RIPPLY2 RIT1 RMDN2 RMI1 RMND5B RMRP RNASE1 RNASE4 RNF114
RNF122 RNF139 RNF152 RNF167 RNF19B RNF216 RNF24 RNF34 RNF39 RNF4 RNU4ATAC ROBO2 ROBO3 ROCK1P1 ROR2 RP1L1 RPL14 RPL27 RPL7 RPL8 RPP14 RPP38 RPP38-DT RPRM RPRML
RPS20 RPS25 RPS28 RPS3A RPS6KB1 RRAGC RRP12 RRP36 RSAD1 RSPH9 RSPO2 RSPO4 RSRP1 RTF1 RTL8A RTL8C RTN2 RUBCNL RUFY2 RUNDC1 RUNDC3A RUNX1T1 RUVBL2 RXFP3 S100A14
S100A4 S100A6 S100A7 S100A8 S1PR1 SAA3P SAMD1 SAMD8 SANBR SAP25 SAP30L SARAF SARNP SARS1 SAT1 SBDSP1 SBNO1 SCAND1 SCAP SCARF1 SCARNA18 SCARNA2 SCARNA20 SCARNA27 SCARNA3
SCARNA5 SCGB1D1 SCGB1D2 SCGB2B2 SCGB2B3P SCIMP SCN3B SCN4B SCNN1B SCNN1D SCNN1G SCRN2 SCTR SCUBE2 SDC4 SDHA SDK1 SDK2 SEC14L3 SEC14L5 SEC23A SEC23IP SEC61A2 SEC61G SELENOO
SELENOT SEM1 SEMA3G SEMA6B SENP3 SENP3-EIF4A1 SENP8 SEPHS2 SEPTIN1 SEPTIN10 SEPTIN3 SERF2 SERHL2 SERINC3 SERPINA7 SERPINB9 SERPINC1 SERPINE1 SESN1 SETD1A SEZ6 SEZ6L SGPP1 SH3GL3 SHANK1
SHANK3 SHBG SHC1 SHISAL2B SHOX SHPK SHQ1 SHROOM1 SHROOM2 SIDT1 SIK2 SIRT1 SIRT7 SIX6 SLAIN1 SLBP SLC12A6 SLC13A2 SLC16A1 SLC16A10 SLC17A6 SLC17A7 SLC1A1 SLC1A4 SLC22A8
SLC25A11 SLC25A25 SLC25A32 SLC25A33 SLC25A37 SLC25A38 SLC25A43 SLC25A48 SLC25A5 SLC25A5-AS1 SLC26A4 SLC26A5 SLC27A2 SLC27A5 SLC29A4 SLC2A13 SLC2A4RG SLC30A10 SLC32A1 SLC35D3 SLC35F5 SLC35G2 SLC38A10 SLC38A6 SLC39A14
SLC46A1 SLC46A2 SLC4A4 SLC50A1 SLC5A3 SLC60A2 SLC67A1-AS SLC67A2 SLC6A17 SLC6A20 SLC6A3 SLC6A4 SLC7A14 SLC7A2 SLC7A5P1 SLC7A6 SLC7A6OS SLC7A8 SLC8A2 SLC8A3 SLC8B1 SLC9A5 SLCO5A1 SLF2 SLIRP-OT1
SLIT1 SLITRK2 SMAD7 SMARCB1 SMIM10L2B SMIM19 SMIM29 SMIM7 SMOC1 SNAI2 SNAP25 SNAPC2 SNAPC4 SNAPIN SNCA SNHG32 SNORA10 SNORA15 SNORA16A SNORA18 SNORA23 SNORA27 SNORA33 SNORA36A SNORA36B
SNORA37 SNORA4 SNORA40 SNORA41 SNORA44 SNORA51 SNORA53 SNORA54 SNORA55 SNORA56 SNORA61 SNORA62 SNORA63 SNORA64 SNORA67 SNORA68 SNORA69 SNORA71B SNORA72 SNORA8 SNORA80B SNORA80E SNORA81 SNORD10 SNORD100
SNORD102 SNORD11 SNORD117 SNORD119 SNORD11B SNORD124 SNORD138 SNORD15B SNORD19B SNORD1A SNORD1B SNORD20 SNORD21 SNORD22 SNORD23 SNORD28 SNORD29 SNORD30 SNORD31 SNORD32A SNORD33 SNORD34 SNORD35A SNORD35B SNORD38A
SNORD38B SNORD48 SNORD5 SNORD50A SNORD50B SNORD51 SNORD52 SNORD53 SNORD54 SNORD56 SNORD56B SNORD57 SNORD58C SNORD61 SNORD69 SNORD73A SNORD83A SNORD83B SNORD86 SNORD87 SNORD97 SNORD98 SNORD99 SNRNP25 SNRNP48
SNRPD1 SNRPD2 SNTA1 SNTB1 SNW1 SNX16 SOAT1 SOBP SOD1 SOD2 SON SORBS1 SOS2 SOWAHB SOWAHC SOWAHD SOX10 SOX15 SOX3 SOX7 SOX9 SP5 SP8 SP9 SPAG9
SPATA2 SPI1 SPINK1 SPOCK1 SPON1 SPOPL SPRR1B SPRR2G SPRY1 SPRY3 SPSB3 SPSB4 SPTAN1 SPTB SPTSSB SRD5A2 SRGAP3 SRM SRPK1 SRPK2 SS18L1 SSBP2 SSBP3 SSC5D SSR2
SSTR2 ST20 ST20-AS1 ST20-MTHFS ST3GAL2 ST3GAL3 ST3GAL6 ST6GAL1 ST6GALNAC4 ST8SIA2 STAC2 STAG3 STAT5B STIM1 STIP1 STK11 STK17B STMN2 STMN3 STON1 STON1-GTF2A1L STRA13 STRIP2 STUM STX2
STX4 STX5 STXBP5L SUFU SULF2 SUMO4 SUSD3 SUZ12 SVEP1 SYAP1 SYCE1L SYN3 SYNE3 SYNGR1 SYNGR3 SYT14 SYT15 SYT3 SYT6 SYTL2 TACR1 TADA3 TAF6 TAF7 TAF9
TAL1 TAMALIN TARDBP TAS2R3 TAX1BP1 TAX1BP3 TBC1D10B TBC1D14 TBC1D25 TBC1D2B TBC1D3 TBC1D3F TBC1D4 TBC1D9B TBCC TBP TBX10 TBX5 TBXT TCAF1 TCF20 TCFL5 TCHHL1 TCL1A TEKT4
TENT5A TESK1 TFB2M TFCP2L1 TFPT TGFA TGFB3 TGM2 TH THAP2 THAP3 THAP5 THAP8 THBD THOC6 THRA THUMPD1 TIAM1 TIGD3 TIMCC TIMM13 TIPE2 TJP2 TLCD3A TLCD3B
TLL1 TLN1 TM4SF1 TM6SF1 TMA16 TMC3 TMC4 TMC6 TMC8 TMCC3 TMED1 TMED2 TMEFF2 TMEM120B TMEM161A TMEM163 TMEM171 TMEM179B TMEM18 TMEM185B TMEM198 TMEM200C TMEM215 TMEM229A TMEM235
TMEM239 TMEM243 TMEM245 TMEM266 TMEM277P TMEM38A TMEM41A TMEM50B TMEM52 TMEM61 TMOD1 TMOD2 TMOD4 TMPPE TMSB10 TMSB4X TMTC4 TMX4 TNFAIP8L2-SCNM1 TNFRSF13C TNFRSF6B TNFSF9 TOE1 TOMM40 TOMM6
TOP1MT TOP2B TOPORS TOR2A TOR4A TOX TP53 TP53BP1 TP53I13 TPRG1L TRABD TRAF5 TRAPPC1 TRAPPC4 TREM2 TRIB2 TRIM14 TRIM24 TRIM25 TRIM47 TRIM52 TRIM67 TRIM71 TRIOBP TRIR
TRMT5 TRPM1 TRPT1 TRPV1 TRPV3 TSC22D3 TSEN34 TSEN54 TSFM TSLP TSPAN12 TSPAN13 TSPAN32 TSPAN33 TSPAN5 TSPYL1 TSSK3 TST TSTD1 TTC21B TTC3 TTC36 TTC39A TTC9 TTI2
TUBA4A TUBA4B TUBB2B TUBD1 TUBGCP6 TUG1 TUT4 TXNDC16 TXNL4A UBA1 UBA52 UBAC2 UBAC2-AS1 UBAP1 UBB UBE2D1 UBE2M UBE2O UBE2V1 UBE3A UBN1 UBN2 UBOX5 UBQLN4 UBR2
UBR3 UBTF UBXN6 UGDH UNC119 UNC119B UNC5C UNC93B1 UNG UPF3A UPK1A UQCRBP1 UQCRC2 USF1 USH1G USP19 USP20 USP31 USP32 USP46 UTP14C UTP23 VAMP2 VAMP3 VAX2
VCAN VCPKMT VEGFB VEZF1 VEZT VGF VGLL2 VGLL3 VHL VILL VPREB1 VPS13C VPS18 VPS36 VPS37A VPS4A VPS9D1 VSIG10L VSIG8 VSTM2A VSTM4 VWA1 VWA3B WDFY2 WDR20
WDR62 WDR74 WDR77 WFDC1 WIPI1 WNK3 WNT5A WNT9B WRAP53 WWC3 WWTR1-AS1 XKR4 XKR7 XRCC6 XRN2 XYLT1 YAF2 YJEFN3 YPEL2 YRDC YTHDC1 ZAR1 ZBED4 ZBTB11 ZBTB16
ZBTB18 ZBTB43 ZBTB45 ZBTB7C ZBTB8A ZC3H10 ZCCHC12 ZCCHC14 ZDHHC14 ZDHHC20 ZDHHC22 ZEB1 ZEB1-AS1 ZFAND1 ZFC3H1 ZFY ZFYVE16 ZMAT2 ZMIZ2 ZMYND10 ZMYND15 ZNF185 ZNF24 ZNF250 ZNF276
ZNF280C ZNF281 ZNF394 ZNF446 ZNF48 ZNF521 ZNF524 ZNF575 ZNF584 ZNF628 ZNF674 ZNF771 ZNF778 ZNF821 ZNF865 ZNHIT2 ZNRF3 ZZZ3
